Gene set: Primary hypereosinophilic syndrome ORPHA:314950
Species: Homo sapiens
Database: Enrichr library Orphanet Augmented 2021
Set type: genes associated with a disease
Resource: http://www.orphadata.org/

Genes (105):
- ABI3BP (ABI family member 3 binding protein)
- ACTA2 (actin alpha 2, smooth muscle)
- ADAM12 (ADAM metallopeptidase domain 12)
- ADAM33 (ADAM metallopeptidase domain 33)
- ADAMTS12 (ADAM metallopeptidase with thrombospondin type 1 motif 12)
- ADAMTS2 (ADAM metallopeptidase with thrombospondin type 1 motif 2)
- ADAMTS5 (ADAM metallopeptidase with thrombospondin type 1 motif 5)
- ADAMTSL1 (ADAMTS like 1)
- ADGRA2 (adhesion G protein-coupled receptor A2)
- ADGRL4 (adhesion G protein-coupled receptor L4)
- AEBP1 (AE binding protein 1)
- ANGPTL2 (angiopoietin like 2)
- BGN (biglycan)
- BNC2 (basonuclin zinc finger protein 2)
- C1QTNF5 (C1q and TNF related 5)
- C1S (complement C1s)
- CACNA1C (calcium voltage-gated channel subunit alpha1 C)
- CCDC80 (coiled-coil domain containing 80)
- CCN4 (cellular communication network factor 4)
- CD248 (CD248 molecule)
- CDH11 (cadherin 11)
- CNN1 (calponin 1)
- COL11A1 (collagen type XI alpha 1 chain)
- COL14A1 (collagen type XIV alpha 1 chain)
- COL15A1 (collagen type XV alpha 1 chain)
- COL1A1 (collagen type I alpha 1 chain)
- COL1A2 (collagen type I alpha 2 chain)
- COL3A1 (collagen type III alpha 1 chain)
- COL4A1 (collagen type IV alpha 1 chain)
- COL5A2 (collagen type V alpha 2 chain)
- COL6A1 (collagen type VI alpha 1 chain)
- COL6A2 (collagen type VI alpha 2 chain)
- COL6A3 (collagen type VI alpha 3 chain)
- CXCL12 (C-X-C motif chemokine ligand 12)
- DCHS1 (dachsous cadherin-related 1)
- DCN (decorin)
- DDR2 (discoidin domain receptor tyrosine kinase 2)
- DOK5 (docking protein 5)
- DPT (dermatopontin)
- EFEMP2 (EGF-like fibulin extracellular matrix protein 2)
- ELN (elastin)
- EMILIN1 (elastin microfibril interfacer 1)
- ENPP2 (ectonucleotide pyrophosphatase/phosphodiesterase 2)
- ETV6 (ETS variant transcription factor 6)
- FAP (fibroblast activation protein alpha)
- FBN1 (fibrillin 1)
- FBXL7 (F-box and leucine rich repeat protein 7)
- FGFR1 (fibroblast growth factor receptor 1)
- FIBIN (fin bud initiation factor homolog)
- FIP1L1 (factor interacting with PAPOLA and CPSF1)
- FMOD (fibromodulin)
- FNDC1 (fibronectin type III domain containing 1)
- FSTL1 (follistatin like 1)
- ISLR (immunoglobulin superfamily containing leucine rich repeat)
- ITGA11 (integrin subunit alpha 11)
- JAM3 (junctional adhesion molecule 3)
- LAMA2 (laminin subunit alpha 2)
- LAMA4 (laminin subunit alpha 4)
- LDB2 (LIM domain binding 2)
- LHFPL6 (LHFPL tetraspan subfamily member 6)
- LMOD1 (leiomodin 1)
- LRRC32 (leucine rich repeat containing 32)
- LUM (lumican)
- MEDAG (mesenteric estrogen dependent adipogenesis)
- MFAP4 (microfibril associated protein 4)
- MMP2 (matrix metallopeptidase 2)
- MRGPRF (MAS related GPR family member F)
- MXRA5 (matrix remodeling associated 5)
- MYLK (myosin light chain kinase)
- NAV1 (neuron navigator 1)
- NID1 (nidogen 1)
- NID2 (nidogen 2)
- NTM (neurotrimin)
- OLFML2B (olfactomedin like 2B)
- OLFML3 (olfactomedin like 3)
- PAMR1 (peptidase domain containing associated with muscle regeneration 1)
- PCDH18 (protocadherin 18)
- PDGFRA (platelet derived growth factor receptor alpha)
- PDGFRB (platelet derived growth factor receptor beta)
- PEAK1 (pseudopodium enriched atypical kinase 1)
- PKD2 (polycystin 2, transient receptor potential cation channel)
- PODN (podocan)
- POSTN (periostin)
- PRRX1 (paired related homeobox 1)
- PTGIS (prostaglandin I2 synthase)
- PTN (pleiotrophin)
- RBMS3 (RNA binding motif single stranded interacting protein 3)
- RECK (reversion inducing cysteine rich protein with kazal motifs)
- RHOJ (ras homolog family member J)
- RUNX1T1 (RUNX1 partner transcriptional co-repressor 1)
- SEMA5A (semaphorin 5A)
- SGCD (sarcoglycan delta)
- SLIT3 (slit guidance ligand 3)
- SPARC (secreted protein acidic and cysteine rich)
- SSC5D (scavenger receptor cysteine rich family member with 5 domains)
- SULF1 (sulfatase 1)
- SYNPO2 (synaptopodin 2)
- TCF4 (transcription factor 4)
- TEK (TEK receptor tyrosine kinase)
- THBS2 (thrombospondin 2)
- THY1 (Thy-1 cell surface antigen)
- TMEM119 (transmembrane protein 119)
- VCAM1 (vascular cell adhesion molecule 1)
- VSTM4 (V-set and transmembrane domain containing 4)
- ZNF521 (zinc finger protein 521)
